Organism: Homo sapiens
Source: ChEA3 tissue library, hematopoietic
Content: genes co-expressed with the factor in samples of this tissue

Co-expressed genes (300):
SDHCP3, RP11-803B1.2, RP5-891H21.5, MTCO3P42, RP11-702H23.2, RP1-164L12.1, ABCF2P2, PAX5, GCNT1P3, NIBAN3, IKZF1, BLOC1S2P1, PITPNM2, AEBP1, RP11-1223D19.5, HIP1R, BACH2, TCF3, TRAJ26, BCL7A, MRPS10P2, TRAJ24, AC131097.4, RCSD1, SPATA8,
ATP2A3, TRAJ7, TRAJ29, LOC440461, LEF1, TCL1A, TTC7A, IGHM, TRAJ5, PLEKHA2, RP11-30B1.1, PRKCG, PIK3C2B, SKOR1, SYVN1, CD19, MYO18A, TRAJ2, SBF1, LAMA5, RP11-694I15.7, CD72, CTD-2010I16.1, RASAL1, PFKL,
DGKD, TRAJ14, TRAJ1, TRAJ21, DIRC3, KREMEN2, ABCA7, CD22, ASH2LP1, N4BP3, RP11-423F24.3, CIITA, FOXO6, DTX1, IKZF3, RP11-234P3.2, AC010975.2, CTC-436K13.4, KLHL14, AC104650.1, TRAJ17, PIK3CD, INTS1, PPM1H, GLDC,
RP11-211N8.3, ADARB1, AMOTL1, ZMYND12, AC007136.1, DPEP1, SPPL2B, TRAJ4, CICP22, ZBTB41, MELTF, TNK2, MTCO3P39, PLXNB1, RPL21P65, TRAJ13, FUCA2, RASGRP2, UHRF1, ITM2A, GHRL, FBRSL1, HRK, TRAJ39, TRAJ51,
TRABD, AHDC1, ZHX2, CH507-9B2.2, NFATC4, HCFC1, TRAJ3, FAM53B, AMN, MAPKBP1, RP4-612C19.1, MIX23P5, HMGN2P10, TRAJ48, TBC1D10C, SLC25A6P3, LCN8, RP3-393E18.3, RP11-75A9.3, TRAJ19, LAMB4, IGLJ1, UTS2R, ARHGEF18, TRAJ18,
BCR, DBH, AC093162.3, NTN3, GRAMD4, MTND3P22, PTMA, NOP53, SRRM2, ARHGAP33, SUMO2P13, SMARCA4, CDC42BPG, GPR142, ZBTB18, GRID2IP, ZNF608, AFF3, TP53I13, HSD17B1P1, KLHL9, FSCN2, CLK2, CFAP73, CTD-2207O23.3,
DDAH1, ZNF316, BDP1, LGALS8, KMT2D, CD79A, CDH24, TRAJ38, TTYH3, GPR152, IQSEC3P1, RCHY1, SEMA6C, BAHCC1, PRKAG2, HS2ST1, KIF2A, P2RY1, MPRIP, ZFP36L1, HIVEP3, RPS4XP16, PBXIP1, H1-9P, PARP15,
SELENOO, RP11-40A7.2, PLA2G4A, CDC25B, RP13-766D20.1, MYBPC2, CRAMP1, CARMIL2, FCRL1, SPTBN1, NUMA1, HNRNPA0, GRAPL, MAP4K5, RUBCNL, CARD11, OR2L9P, RP11-272G22.3, ARHGAP17, PTK2B, RP11-472F14.4, CALML6, LRRC14B, CXCR4, IGKV2OR2-10,
KPNA6, KRTAP9-9, TXNRD3, DDX17, RP11-192I24.1, RP11-1277A3.2, LINGO3, PCDH9, ZNF552, BTG2, ZNF296, UPRT, RGN, POU2AF1, CXXC5, ATPSCKMT, RP6-29D12.2, SLC29A3, DIPK1B, ANOS1, H2AC9P, SPIB, CICP14, ZSCAN29, ZNF507,
TRAJ37, GNAQ, IGHV8-51-1, MYO3A, MED13L, CYFIP2, GRAP, MAPK8IP3, RP11-537I16.2, SDHCP4, ABCB4, MSI2, RP11-903H12.5, ADAM23, KCNQ5, LRRC37A12P, SOS1, RABEP2, FRMD4B, SEPTIN9, LYARP1, IGLJ6, GTF2IP22, FBXO3, TRAJ52,
DOT1L, NEIL1, TRAJ9, MARK2P14, TEP1, UBTFL7, MKI67, PRPS1L1, MTMR1, RNF34, TMEM131L, IGLVI-20, ZNF775, BFSP1, ZMIZ1, FPGS, IGHJ3P, ARHGEF7, ICOSLG, AC005077.14, IGSF5, CFAP96, FUS, TBC1D14, IGHJ1P,
NLRC5, FCHO1, RP11-55J15.2, GTF3C4, RP1-19N1.1, RP1-62D2.4, ACSM1, ILF3, SMG1, RNF44, RUNX1, ZBTB14, MLXIP, H2BC8, AC002985.3, MAP4K4, APEX2, GNG7, MGAT5, UHMK1, IQSEC1, SLC35E2B, GCSAM, SPDYE19P, CTD-2564P9.3

Transcription factor: IKZF2 (IKAROS family zinc finger 2)
